ATL2 (Homo sapiens): relations recorded in MSigDB transcription factor motif sets

ATL2 has its expression controlled by ATF1; ATF2; ATF3; CEBPG; CREB1; GTF3A; HIF1A; HNF1A; HSF1; JUN; KLF12; MEF2A; MYC; SP1; SREBF1; TCF3.